Organism: Homo sapiens
Source: DisGeNET, all sources
Class: Neoplastic Process

Score below 0.1, mostly text-mined (12):
EGFR ERBB2 TP53 KIT MYB RPE65 UVRAG TP63 PDPN CKAP4 SMUG1 PANX3

Disease: Sweat gland adenocarcinoma
UMLS: C0334344
